Organism: Canis lupus familiaris
Source: Gene Ontology annotations
Aspect: biological process
Evidence codes: IEA electronic annotation

Genes annotated directly (3):
- SIX4 (SIX homeobox 4): involved in, IEA
- PKD2 (polycystin 2, transient receptor potential cation channel): involved in, IEA
- OSR1 (odd-skipped related transcription factor 1): involved in, IEA

Further genes annotated to more specific terms (3):
BMP7, SMAD4, TCF21

GO term: metanephric mesenchyme development
The biological process whose specific outcome is the progression of a metanephric mesenchyme from an initial condition to its mature state. This process begins with the formation of metanephric mesenchyme and ends with the mature structure. Metanephric mesenchyme is the tissue made up of loosely connected mesenchymal cells in the metanephros.
Identifier: GO:0072075
Parent terms: is a kidney mesenchyme development; part of metanephros development
Child terms with annotated genes: metanephric mesenchyme morphogenesis (3); metanephric mesenchymal cell proliferation involved in metanephros development (1); metanephric mesenchymal cell differentiation (2); metanephric cap development (1)
